positive regulation of innate immune response
Homo sapiens, Harmonizome dataset GO Biological Process Annotations 2023

Any process that activates or increases the frequency, rate or extent of the innate immune response, the organism's first line of defense against infection. (Gene Ontology, GO_0045089)

Link: http://amigo.geneontology.org/amigo/term/GO_0045089
Set type: biological process
Association: gene-biological process associations from curated gene annotations
Measurement: association by literature curation

Genes (46):
ADAM8, AKIRIN2, CCL5, CD1D, DHX9, EHHADH, EREG, FADD, FPR2, GBP5, HLA-E, IFI35, IFNB1, IFNK, IGF2BP1, IKBKE, MAVS, MYO1C, NLRC5, PLA2G5, PLSCR1, POLR3B, POLR3C, POLR3D, POLR3F,
POLR3G, RBM47, RIOK3, RNF185, RPS19, SH2D1B, SLC15A4, SPI1, STING1, TASL, TIRAP, TLR8, TRIM41, TRIM56, TRIM6, TRIM62, UBE2K, USP27X, USP29, WNT5A, ZDHHC5
